# Depressed nasal bridge (part 2 of 2)

Organism: Homo sapiens
Source: Human Phenotype Ontology gene annotations

Posterior positioning of the nasal root in relation to the overall facial profile for age.

Genes with this phenotype in their diseases, continued:
- MED16: Guillouet-Gordon syndrome (OMIM:621220, 2/21)
- MED27: neurodevelopmental disorder with spasticity, cataracts, and cerebellar hypoplasia (OMIM:619286, 1/14)
- MEF2C: neurodevelopmental disorder with hypotonia, stereotypic hand movements, and impaired language (OMIM:613443)
- MEG3: Kagami-Ogata syndrome due to maternal 14q32.2 microdeletion (ORPHA:254528, occasional); Temple syndrome due to maternal uniparental disomy of chromosome 14 (ORPHA:96184, occasional); Kagami-Ogata syndrome due to paternal uniparental disomy of chromosome 14 (ORPHA:96334, frequent)
- MEGF8: MEGF8-related Carpenter syndrome (OMIM:614976, 2/5)
- MESP2 (mesoderm posterior bHLH transcription factor 2): Autosomal recessive spondylocostal dysostosis (ORPHA:2311, occasional)
- METTL23: intellectual developmental disorder, autosomal recessive 44 (OMIM:615942, 3/3)
- MGP: Keutel syndrome (OMIM:245150, 15/15); Keutel syndrome (ORPHA:85202, very frequent)
- MIPEP: lethal left ventricular non-compaction-seizures-hypotonia-cataract-developmental delay syndrome (OMIM:617228, 1/4)
- MKKS: Bardet-Biedl syndrome (ORPHA:110, occasional)
- MKS1: Bardet-Biedl syndrome (ORPHA:110, occasional)
- MLXIPL: Williams-Beuren syndrome (OMIM:194050, frequent)
- MMP23B: 1p36 deletion syndrome (ORPHA:1606, frequent)
- MN1: CEBALID syndrome (OMIM:618774, 2/3)
- MRAS: Noonan syndrome 11 (OMIM:618499, 1/1)
- MRPS14: combined oxidative phosphorylation deficiency 38 (OMIM:618378, 1/1)
- MTHFR: Isolated exencephaly (ORPHA:563612, occasional)
- MTOR: Macrocephaly-intellectual disability-neurodevelopmental disorder-small thorax syndrome (ORPHA:457485, very rare); macrocephaly-intellectual disability-neurodevelopmental disorder-small thorax syndrome (OMIM:616638, 4/4)
- MTX2 (metaxin 2): mandibuloacral dysplasia progeroid syndrome (OMIM:619127, 1/7)
- MUSK: Fetal akinesia deformation sequence (ORPHA:994, frequent)
- MYCN: Megalencephaly-Polydactyly Syndrome (OMIM:620748, 1/1)
- MYH3: Freeman-Sheldon syndrome (OMIM:193700, 2/2)
- MYMK (myomaker, myoblast fusion factor): Carey-Fineman-Ziter syndrome 1 (OMIM:254940)
- MYOD1: Fetal akinesia deformation sequence (ORPHA:994, frequent)
- NAA10: Ogden syndrome (OMIM:300855)
- NAGA: alpha-N-acetylgalactosaminidase deficiency type 2 (OMIM:609242); Alpha-N-acetylgalactosaminidase deficiency type 2 (ORPHA:79280, frequent)
- NANS: spondyloepimetaphyseal dysplasia, Genevieve type (OMIM:610442)
- NBN (nibrin): Nijmegen breakage syndrome (ORPHA:647, very frequent)
- NEK1: orofaciodigital syndrome II (OMIM:252100, frequent)
- NEUROD2 (neuronal differentiation 2): Early infantile developmental and epileptic encephalopathy (ORPHA:1934, very rare)
- NEXMIF: X-linked intellectual disability, Cantagrel type (OMIM:300912, 1/7)
- NF1: neurofibromatosis-Noonan syndrome (OMIM:601321); 17q11 microdeletion syndrome (ORPHA:97685, very rare)
- NFIX: Marshall-Smith syndrome (OMIM:602535, 1/2); Malan overgrowth syndrome (ORPHA:420179, occasional)
- NHLH2: Normosmic congenital hypogonadotropic hypogonadism (ORPHA:432, occasional)
- NIPBL: Cornelia de Lange syndrome 1 (OMIM:122470, 30/43); Cornelia de Lange syndrome (ORPHA:199, very frequent)
- NMNAT1: spondyloepiphyseal dysplasia, sensorineural hearing loss, impaired intellectual development, and leber congenital amaurosis (OMIM:619260, 1/1)
- NOTCH3: autosomal recessive cerebral arteriopathy with subcortical infarcts and leukoencephalopathy 1 (OMIM:621295, 2/16)
- NPHP1: Bardet-Biedl syndrome (ORPHA:110, occasional)
- NPR2: Acromesomelic dysplasia, Maroteaux type (ORPHA:40, frequent)
- NRAS: Noonan syndrome 6 (OMIM:613224)
- NRCAM (neuronal cell adhesion molecule): neurodevelopmental disorder with neuromuscular and skeletal abnormalities (OMIM:619833, 2/8)
- NSD1: Sotos syndrome (OMIM:117550, 2/3)
- NSD2: Rauch-Steindl syndrome (OMIM:619695, 1/1)
- NSDHL: CHILD syndrome (OMIM:308050, 1/1)
- NSMCE3: lung disease, immunodeficiency, and chromosome breakage syndrome; (OMIM:617241, 1/4)
- NSMF: Normosmic congenital hypogonadotropic hypogonadism (ORPHA:432, occasional)
- NSRP1: neurodevelopmental disorder with spasticity, seizures, and brain abnormalities (OMIM:620001, 1/6)
- NUP88: Fetal akinesia deformation sequence (ORPHA:994, frequent)
- NXN (nucleoredoxin): Autosomal recessive Robinow syndrome (ORPHA:1507, frequent)
- OBSL1: 3M syndrome 2 (OMIM:612921, 1/1)
- PAICS: PHOSPHORIBOSYLAMINOIMIDAZOLE CARBOXYLASE DEFICIENCY (OMIM:619859, 2/2)
- PAK2: Knobloch syndrome (ORPHA:1571, occasional)
- PAM16: autosomal recessive spondylometaphyseal dysplasia, Megarbane type (OMIM:613320)
- PAN2: developmental delay with variable cardiac and renal congenital anomalies and dysmorphic facies (OMIM:621384, 1/1)
- PAX3: Craniofacial-deafness-hand syndrome (ORPHA:1529, very frequent); craniofacial-deafness-hand syndrome (OMIM:122880)
- PCLO: pontocerebellar hypoplasia type 3 (OMIM:608027)
- PDE4D: PDE4D haploinsufficiency syndrome (ORPHA:439822, very frequent); Acrodysostosis (ORPHA:950, very frequent); acrodysostosis 2 with or without hormone resistance (OMIM:614613, 4/4)
- PDGFRB (platelet derived growth factor receptor beta): skeletal overgrowth-craniofacial dysmorphism-hyperelastic skin-white matter lesions syndrome (OMIM:616592, 1/2)
- PDPN: 1p36 deletion syndrome (ORPHA:1606, frequent)
- PEPD: prolidase deficiency (OMIM:170100, 4/4); Prolidase deficiency (ORPHA:742, very frequent)
- PEX1: peroxisome biogenesis disorder 1A (Zellweger) (OMIM:214100, 1/1); Zellweger syndrome (ORPHA:912, very frequent)
- PEX10: Zellweger syndrome (ORPHA:912, very frequent)
- PEX11B: Zellweger syndrome (ORPHA:912, very frequent)
- PEX12: Zellweger syndrome (ORPHA:912, very frequent)
- PEX13: peroxisome biogenesis disorder 11A (Zellweger) (OMIM:614883); Zellweger syndrome (ORPHA:912, very frequent)
- PEX14 (peroxisomal biogenesis factor 14): peroxisome biogenesis disorder 13A (Zellweger) (OMIM:614887, 1/1); Zellweger syndrome (ORPHA:912, very frequent)
- PEX16: Zellweger syndrome (ORPHA:912, very frequent)
- PEX19: Zellweger syndrome (ORPHA:912, very frequent)
- PEX2: Zellweger syndrome (ORPHA:912, very frequent)
- PEX26: Zellweger syndrome (ORPHA:912, very frequent)
- PEX3: Zellweger syndrome (ORPHA:912, very frequent)
- PEX5: Zellweger syndrome (ORPHA:912, very frequent)
- PEX6: peroxisome biogenesis disorder 4A (Zellweger) (OMIM:614862, 1/1); Zellweger syndrome (ORPHA:912, very frequent)
- PEX7: rhizomelic chondrodysplasia punctata type 1 (OMIM:215100)
- PGAP1: intellectual disability, autosomal recessive 42 (OMIM:615802, 2/2)
- PGM2L1 (phosphoglucomutase 2 like 1): neurodevelopmental disorder with hypotonia, dysmorphic facies, and skin abnormalities (OMIM:620191, 2/4)
- PIGA: multiple congenital anomalies-hypotonia-seizures syndrome 2 (OMIM:300868, 3/5)
- PIGG: Early-onset epilepsy-intellectual disability-brain anomalies syndrome (ORPHA:488635, occasional)
- PIGL: CHIME syndrome (OMIM:280000, 9/10)
- PIGN: multiple congenital anomalies-hypotonia-seizures syndrome 1 (OMIM:614080)
- PIGP: Early infantile developmental and epileptic encephalopathy (ORPHA:1934, very rare)
- PIGQ: Early infantile developmental and epileptic encephalopathy (ORPHA:1934, very rare)
- PIGT: multiple congenital anomalies-hypotonia-seizures syndrome 3 (OMIM:615398); Intellectual disability-seizures-hypophosphatasia-ophthalmic-skeletal anomalies syndrome (ORPHA:369837, very frequent)
- PIGU: glycosylphosphatidylinositol biosynthesis defect 21 (OMIM:618590, 1/5)
- PIGY: hyperphosphatasia with impaired intellectual development syndrome 6 (OMIM:616809, 2/2)
- PIK3C2A: Oculoskeletodental syndrome (ORPHA:557003, occasional)
- PIK3CA: megalencephaly-capillary malformation-polymicrogyria syndrome (OMIM:602501); Megalencephaly-capillary malformation-polymicrogyria syndrome (ORPHA:60040, occasional)
- PIK3CD: Roifman-Chitayat Syndrome (OMIM:613328); Combined immunodeficiency with facio-oculo-skeletal anomalies (ORPHA:221139, frequent)
- PIK3R2: Megalencephaly-polymicrogyria-postaxial polydactyly-hydrocephalus syndrome (ORPHA:83473, frequent)
- PITX1: clubfoot (OMIM:119800, 1/3)
- PITX2: Axenfeld-Rieger syndrome (ORPHA:782, occasional)
- PLCB3: spondylometaphyseal dysplasia with corneal dystrophy (OMIM:618961, 2/2)
- PLOD1: Ehlers-Danlos syndrome, kyphoscoliotic type 1 (OMIM:225400)
- PLXNA1: Dworschak-Punetha neurodevelopmental syndrome (OMIM:619955, 1/7)
- PMM2: PMM2-congenital disorder of glycosylation (OMIM:212065)
- PNKP: Early infantile developmental and epileptic encephalopathy (ORPHA:1934, very rare)
- POGZ: intellectual disability-microcephaly-strabismus-behavioral abnormalities syndrome (OMIM:616364, 16/53); White-Sutton syndrome (ORPHA:468678, very rare)
- POLA1 (DNA polymerase alpha 1, catalytic subunit): X-linked intellectual disability, van Esch type (OMIM:301030, 1/9)
- POLE: IMAGe syndrome (ORPHA:85173, very frequent)
- POLG2: mitochondrial DNA depletion syndrome 16 (hepatic type) (OMIM:618528, 1/1)
- POLR1A: acrofacial dysostosis Cincinnati type (OMIM:616462, 1/1)
- POLR3A: Wiedemann-Rautenstrauch syndrome (OMIM:264090, 3/3)
- POLRMT: combined oxidative phosphorylation deficiency 55 (OMIM:619743, 1/8)
- POR: Congenital adrenal hyperplasia due to cytochrome P450 oxidoreductase deficiency (ORPHA:95699, occasional); Antley-Bixler syndrome with genital anomalies and disordered steroidogenesis (OMIM:201750); Antley-Bixler syndrome without genital anomalies or disordered steroidogenesis (OMIM:207410)
- POU1F1 (POU class 1 homeobox 1): Hypothyroidism due to deficient transcription factors involved in pituitary development or function (ORPHA:226307, occasional); pituitary hormone deficiency, combined, 1 (OMIM:613038)
- PPM1B (protein phosphatase, Mg2+/Mn2+ dependent 1B): 2p21 microdeletion syndrome (ORPHA:163693, very frequent)
- PPP1R13L (protein phosphatase 1 regulatory subunit 13 like): arrhythmogenic cardiomyopathy with variable ectodermal abnormalities (OMIM:620519, 3/11)
- PRDM16: 1p36 deletion syndrome (ORPHA:1606, frequent)
- PRDM5: Brittle cornea syndrome (ORPHA:90354, occasional)
- PREPL: 2p21 microdeletion syndrome (ORPHA:163693, very frequent)
- PRIM1: primordial dwarfism-immunodeficiency-lipodystrophy syndrome (OMIM:620005, 1/5)
- PRKAR1A: Acrodysostosis 1 with or without hormone resistance (OMIM:101800, 12/15); Acrodysostosis (ORPHA:950, very frequent)
- PRKAR1B: Marbach-Schaaf neurodevelopmental syndrome (OMIM:619680, 1/6)
- PRKCZ: 1p36 deletion syndrome (ORPHA:1606, frequent)
- PRKD1: congenital heart defects and ectodermal dysplasia (OMIM:617364, 1/3)
- PRMT7: short stature-brachydactyly-obesity-global developmental delay syndrome (OMIM:617157, 2/7)
- PROK2: Normosmic congenital hypogonadotropic hypogonadism (ORPHA:432, occasional)
- PROKR2: Normosmic congenital hypogonadotropic hypogonadism (ORPHA:432, occasional)
- PROP1: Hypothyroidism due to deficient transcription factors involved in pituitary development or function (ORPHA:226307, occasional)
- PRPS1: phosphoribosylpyrophosphate synthetase superactivity (OMIM:300661, 1/1)
- PSAT1: Phosphoserine aminotransferase deficiency, infantile/juvenile form (ORPHA:284417, occasional)
- PTBP1: STAD syndrome (OMIM:621495, 13/26)
- PTEN: macrocephaly-autism syndrome (OMIM:605309, 1/3); Macrocephaly-intellectual disability-autism syndrome (ORPHA:210548, occasional); Juvenile polyposis of infancy (ORPHA:79076, occasional)
- PTH1R: chondrodysplasia Blomstrand type (OMIM:215045, 2/2); Blomstrand lethal chondrodysplasia (ORPHA:50945, very frequent)
- PURA: Severe neonatal hypotonia-seizures-encephalopathy syndrome due to 5q31.3 microdeletion (ORPHA:314655, frequent)
- QARS1: diffuse cerebral and cerebellar atrophy - intractable seizures - progressive microcephaly syndrome (OMIM:615760, 1/3)
- RAB23: RAB23-related Carpenter syndrome (OMIM:201000)
- RAB3GAP1: Cataract-intellectual disability-hypogonadism syndrome (ORPHA:1387, frequent)
- RAB3GAP2: Martsolf syndrome 1 (OMIM:212720); Cataract-intellectual disability-hypogonadism syndrome (ORPHA:1387, frequent)
- RAD21: Cornelia de Lange syndrome (ORPHA:199, very frequent)
- RAF1: LEOPARD syndrome 2 (OMIM:611554); Noonan syndrome 5 (OMIM:611553, 14/23)
- RAI1: Smith-Magenis syndrome (ORPHA:819, very frequent)
- RALGAPA1: neurodevelopmental disorder with hypotonia, neonatal respiratory insufficiency, and thermodysregulation (OMIM:618797, 1/4)
- RAP1B: thrombocytopenia 11 with multiple congenital anomalies and dysmorphic facies (OMIM:620654, 2/5)
- RAPSN: Fetal akinesia deformation sequence (ORPHA:994, frequent)
- RECQL4: Rothmund-Thomson syndrome type 2 (OMIM:268400, 3/3)
- RERE: 1p36 deletion syndrome (ORPHA:1606, frequent)
- RHOBTB2: Early infantile developmental and epileptic encephalopathy (ORPHA:1934, very rare); developmental and epileptic encephalopathy, 64 (OMIM:618004, 2/10)
- RIPK4: CHAND syndrome (ORPHA:1401, frequent)
- RIPPLY2 (ripply transcriptional repressor 2): Autosomal recessive spondylocostal dysostosis (ORPHA:2311, occasional)
- RMP64: anauxetic dysplasia 3 (OMIM:618853, 1/3)
- RMRP (RNA component of mitochondrial RNA processing endoribonuclease): Cartilage-hair hypoplasia (ORPHA:175, frequent)
- RNF2: Luo-Schoch-Yamamoto syndrome (OMIM:619460, 1/2)
- RNU2-2: developmental and epileptic encephalopathy 119 (OMIM:621304, 1/1)
- RNU4-2: neurodevelopmental disorder with hypotonia, brain anomalies, distinctive facies, and absent language (OMIM:620851, 10/60)
- ROR2: Autosomal recessive Robinow syndrome (ORPHA:1507, frequent); autosomal recessive Robinow syndrome (OMIM:268310, 15/22)
- RPL11: Diamond-Blackfan anemia (ORPHA:124, very rare)
- RPL15: Diamond-Blackfan anemia (ORPHA:124, very rare)
- RPL18: Diamond-Blackfan anemia (ORPHA:124, very rare)
- RPL26: Diamond-Blackfan anemia (ORPHA:124, very rare)
- RPL27 (ribosomal protein L27): Diamond-Blackfan anemia (ORPHA:124, very rare)
- RPL31: Diamond-Blackfan anemia (ORPHA:124, very rare)
- RPL35: Diamond-Blackfan anemia (ORPHA:124, very rare)
- RPL35A: Diamond-Blackfan anemia (ORPHA:124, very rare)
- RPL5: Diamond-Blackfan anemia (ORPHA:124, very rare)
- RPL8: Diamond-Blackfan anemia (ORPHA:124, very rare)
- RPL9: Diamond-Blackfan anemia (ORPHA:124, very rare)
- RPS10: Diamond-Blackfan anemia (ORPHA:124, very rare)
- RPS15A: Diamond-Blackfan anemia (ORPHA:124, very rare)
- RPS17: Diamond-Blackfan anemia (ORPHA:124, very rare)
- RPS19: Diamond-Blackfan anemia (ORPHA:124, very rare)
- RPS20: Diamond-Blackfan anemia (ORPHA:124, very rare)
- RPS23: brachycephaly, trichomegaly, and developmental delay (OMIM:617412, 2/2)
- RPS24: Diamond-Blackfan anemia (ORPHA:124, very rare)
- RPS26: Diamond-Blackfan anemia (ORPHA:124, very rare)
- RPS27: Diamond-Blackfan anemia (ORPHA:124, very rare)
- RPS28: Diamond-Blackfan anemia (ORPHA:124, very rare)
- RPS29: Diamond-Blackfan anemia (ORPHA:124, very rare)
- RPS6KA3: Coffin-Lowry syndrome (ORPHA:192, very frequent)
- RPS7: Diamond-Blackfan anemia (ORPHA:124, very rare)
- RSPRY1: Progressive spondyloepimetaphyseal dysplasia-short stature-short fourth metatarsals-intellectual disability syndrome (ORPHA:457395, very frequent); progressive spondyloepimetaphyseal dysplasia-short stature-short fourth metatarsals-intellectual disability syndrome (OMIM:616723)
- RTL1: Kagami-Ogata syndrome due to maternal 14q32.2 microdeletion (ORPHA:254528, occasional); Temple syndrome due to maternal uniparental disomy of chromosome 14 (ORPHA:96184, occasional); Kagami-Ogata syndrome due to paternal uniparental disomy of chromosome 14 (ORPHA:96334, frequent)
- RUNX2: cleidocranial dysplasia 1 (OMIM:119600, 1/1); Cleidocranial dysplasia (ORPHA:1452, frequent)
- RYR3 (ryanodine receptor 3): congenital myopathy 20 (OMIM:620310, 1/2)
- SCAPER: Bardet-Biedl syndrome (ORPHA:110, occasional)
- SCARF2: Van den Ende-Gupta syndrome (ORPHA:2460, frequent); van den Ende-Gupta syndrome (OMIM:600920, 2/2)
- SCLT1: Bardet-Biedl syndrome (ORPHA:110, occasional)
- SCN1B: Early infantile developmental and epileptic encephalopathy (ORPHA:1934, very rare)
- SCN2A: Early infantile developmental and epileptic encephalopathy (ORPHA:1934, very rare)
- SCO2: cardioencephalomyopathy, fatal infantile, due to cytochrome c oxidase deficiency 1 (OMIM:604377, 1/3)
- SCYL2: arthrogryposis multiplex congenita 4, neurogenic, with agenesis of the corpus callosum (OMIM:618766, 6/6)
- SDCCAG8: Bardet-Biedl syndrome (ORPHA:110, occasional)
- SEMA3E: CHARGE syndrome (ORPHA:138, frequent)
- SEPTIN9: amyotrophic neuralgia (OMIM:162100)
- SETBP1: Schinzel-Giedion midface retraction syndrome (OMIM:269150)
- SETD5: intellectual disability-facial dysmorphism syndrome due to SETD5 haploinsufficiency (OMIM:615761, 3/7)
- SH3PXD2B: Frank-Ter Haar syndrome (ORPHA:137834, very frequent); Frank-Ter Haar syndrome (OMIM:249420, 1/1)
- SHH (sonic hedgehog signaling molecule): holoprosencephaly 3 (OMIM:142945)
- SHOX: Léri-Weill dyschondrosteosis (ORPHA:240, very frequent)
- SHROOM4: X-linked intellectual disability, Stocco Dos Santos type (ORPHA:85288, frequent)
- SIK1: Early infantile developmental and epileptic encephalopathy (ORPHA:1934, very rare)
- SIM1: 6q16 microdeletion syndrome (ORPHA:171829, occasional)
- SIN3A: 15q24 microdeletion syndrome (ORPHA:94065, occasional); chromosome 15q24 deletion syndrome (OMIM:613406, 3/12)
- SIX2: SIX2-related frontonasal dysplasia (ORPHA:488437, very frequent)
- SKI: 1p36 deletion syndrome (ORPHA:1606, frequent)
- SKIC2 (SKI2 subunit of superkiller complex): trichohepatoenteric syndrome 2 (OMIM:614602)
- SLC13A1: hyposulfatemia with skeletal dysplasia (OMIM:621654, 1/1)
- SLC18A3: Fetal akinesia deformation sequence (ORPHA:994, frequent)
- SLC1A4: Spastic tetraplegia-thin corpus callosum-progressive postnatal microcephaly syndrome (ORPHA:447997, occasional)
- SLC25A22: Early infantile developmental and epileptic encephalopathy (ORPHA:1934, very rare)
- SLC25A24: Fontaine progeroid syndrome (OMIM:612289)
- SLC26A2: Diastrophic dysplasia (ORPHA:628, very frequent); atelosteogenesis type II (OMIM:256050)
- SLC32A1: Early infantile developmental and epileptic encephalopathy (ORPHA:1934, very rare)
- SLC35C1: Leukocyte adhesion deficiency type II (ORPHA:99843, occasional)
- SLC39A13: Ehlers-Danlos syndrome, spondylodysplastic type, 3 (OMIM:612350, 1/1)
- SLC3A1: 2p21 microdeletion syndrome (ORPHA:163693, very frequent)
- SLC45A1: intellectual developmental disorder with neuropsychiatric features (OMIM:617532)
- SLC5A5 (solute carrier family 5 member 5): Familial thyroid dyshormonogenesis (ORPHA:95716, occasional)
- SLC6A1: Proximal 3p25.3 microdeletion syndrome (ORPHA:435638, frequent)
- SLC6A11: Proximal 3p25.3 microdeletion syndrome (ORPHA:435638, frequent)
- SLC6A9: atypical glycine encephalopathy (OMIM:617301)
- SMAD2: congenital heart defects, multiple types, 8, with or without heterotaxy (OMIM:619657, 1/3)
- SMARCA4: intellectual disability, autosomal dominant 16 (OMIM:614609, 5/11); Coffin-Siris syndrome (ORPHA:1465, frequent)
- SMARCAL1: Schimke immuno-osseous dysplasia (ORPHA:1830, occasional); Schimke immuno-osseous dysplasia (OMIM:242900)
- SMARCB1: intellectual disability, autosomal dominant 15 (OMIM:614608, 3/4); Coffin-Siris syndrome (ORPHA:1465, frequent)
- SMARCC2: Coffin-Siris syndrome (ORPHA:1465, frequent)
- SMARCD1: Coffin-Siris syndrome 11 (OMIM:618779, 1/5); Coffin-Siris syndrome (ORPHA:1465, frequent)
- SMARCE1: Coffin-Siris syndrome 5 (OMIM:616938); Coffin-Siris syndrome (ORPHA:1465, frequent)
- SMC1A: Cornelia de Lange syndrome (ORPHA:199, very frequent)
- SMC3: Cornelia de Lange syndrome 3 (OMIM:610759, 8/18); Cornelia de Lange syndrome (ORPHA:199, very frequent)
- SMG9: NEURODEVELOPMENTAL DISORDER WITH INTENTION TREMOR, PYRAMIDAL SIGNS, DYSPRAXIA, AND OCULAR ANOMALIES (OMIM:619995, 5/5); heart and brain malformation syndrome (OMIM:616920, 1/2)
- SMO: congenital hypothalamic hamartoma syndrome (OMIM:241800)
- SMOC1: microphthalmia with limb anomalies (OMIM:206920); Microphthalmia with limb anomalies (ORPHA:1106, frequent)
- SMPD1: Chronic neurovisceral acid sphingomyelinase deficiency (ORPHA:618891, occasional)
- SMPD4: neurodevelopmental disorder with microcephaly, arthrogryposis, and structural brain anomalies (OMIM:618622, 1/21)
- SNAP29 (synaptosome associated protein 29): CEDNIK syndrome (OMIM:609528, 7/7)
- SNX14: Intellectual disability-coarse face-macrocephaly-cerebellar hypotrophy syndrome (ORPHA:397709, occasional)
- SON: ZTTK syndrome (OMIM:617140); ZTTK syndrome (ORPHA:500150, occasional)
- SOS1: Noonan syndrome 4 (OMIM:610733, 1/1)
- SOST: Craniodiaphyseal dysplasia (ORPHA:1513, very frequent); craniodiaphyseal dysplasia, autosomal dominant (OMIM:122860, 1/1); sclerosteosis 1 (OMIM:269500)
- SOX11: intellectual developmental disorder with microcephaly and with or without ocular malformations or hypogonadotropic hypogonadism (OMIM:615866, 1/2); Coffin-Siris syndrome (ORPHA:1465, frequent)
- SOX4: Coffin-Siris syndrome (ORPHA:1465, frequent)
- SOX5: Lamb-Shaffer syndrome (OMIM:616803)
- SOX9: Campomelic dysplasia (ORPHA:140, occasional); campomelic dysplasia (OMIM:114290, 5/5)
- SP7: Craniodiaphyseal dysplasia (ORPHA:1513, very frequent); osteogenesis imperfecta type 12 (OMIM:613849, 1/1)
- SPECC1L: Teebi hypertelorism syndrome 1 (OMIM:145420)
- SPEN: 1p36 deletion syndrome (ORPHA:1606, frequent); Radio-Tartaglia syndrome (OMIM:619312, 3/32)
- SPOP: neurodevelopmental disorder with microcephaly and dysmorphic facies (OMIM:618828, 1/2); Nabais Sa-de Vries Syndrome, Type 2 (OMIM:618829, 1/5)
- SPRY4: Normosmic congenital hypogonadotropic hypogonadism (ORPHA:432, occasional)
- SRD5A3: SRD5A3-congenital disorder of glycosylation (OMIM:612379)
- STAG2: Mullegama-Klein-Martinez syndrome (OMIM:301022)
- STX16: Pseudohypoparathyroidism type 1B (ORPHA:94089, frequent)
- SUFU: Joubert syndrome 32 (OMIM:617757, 4/4)
- SUMF1: Multiple sulfatase deficiency (ORPHA:585, frequent)
- SUPT16H (SPT16 homolog, facilitates chromatin remodeling subunit): 14q11.2 microduplication syndrome (ORPHA:261229, occasional)
- SYNE1: Autosomal recessive myogenic arthrogryposis multiplex congenita (ORPHA:319332, occasional)
- TAC3: Normosmic congenital hypogonadotropic hypogonadism (ORPHA:432, occasional)
- TACR3 (tachykinin receptor 3): Normosmic congenital hypogonadotropic hypogonadism (ORPHA:432, occasional)
- TAF1 (TATA-box binding protein associated factor 1): X-linked intellectual disability-global development delay-facial dysmorphism-sacral caudal remnant syndrome (ORPHA:480907, occasional)
- TALDO1: transaldolase deficiency (OMIM:606003)
- TAOK1: developmental delay with or without intellectual impairment or behavioral abnormalities (OMIM:619575, 1/8)
- TBC1D32: Alsahan-Harris syndrome (OMIM:621307, 1/1)
- TBCE: hypoparathyroidism-retardation-dysmorphism syndrome (OMIM:241410, 1/1); Sanjad-Sakati syndrome (ORPHA:2323, very frequent)
- TBX2: vertebral anomalies and variable endocrine and T-cell dysfunction (OMIM:618223, 1/4)
- TBX4 (T-box transcription factor 4): 17q23.1q23.2 microdeletion syndrome (ORPHA:261279, occasional)
- TBX6: Autosomal recessive spondylocostal dysostosis (ORPHA:2311, occasional)
- TCF20: developmental delay with variable intellectual impairment and behavioral abnormalities (OMIM:618430)
- TCF3: agammaglobulinemia 8b, autosomal recessive (OMIM:619824, 2/2)
- TFAP2A: branchiooculofacial syndrome (OMIM:113620)
- TFAP2B (transcription factor AP-2 beta): Char syndrome (ORPHA:46627, very frequent)
- TFE3: intellectual developmental disorder, X-linked, syndromic, with pigmentary mosaicism and coarse facies (OMIM:301066, 3/5)
- TG: Familial thyroid dyshormonogenesis (ORPHA:95716, occasional)
- TGIF1: holoprosencephaly 4 (OMIM:142946, 1/1)
- THOC2: arthrogryposis multiplex congenita-7, X-linked (OMIM:301127, 2/2)
- THSD1: lymphatic malformation 13 (OMIM:620244, 2/5)
- TMEM107 (transmembrane protein 107): orofaciodigital syndrome 16 (OMIM:617563, 1/1)
- TMEM147: neurodevelopmental disorder with facial dysmorphism, absent language, and pseudo-pelger-huet anomaly (OMIM:620075, 9/22)
- TMEM216: Joubert syndrome 2 (OMIM:608091)
- TMEM94: intellectual developmental disorder with cardiac defects and dysmorphic facies (OMIM:618316, 8/10)
- TOE1: Pontocerebellar hypoplasia type 7 (ORPHA:284339, occasional)
- TONSL: spondyloepimetaphyseal dysplasia, sponastrime type (OMIM:271510); SPONASTRIME dysplasia (ORPHA:93357, very frequent)
- TP63: Rapp-Hodgkin syndrome (OMIM:129400)
- TPO: Familial thyroid dyshormonogenesis (ORPHA:95716, occasional)
- TRIM32: Bardet-Biedl syndrome (ORPHA:110, occasional)
- TRIM37: mulibrey nanism (OMIM:253250, 38/42)
- TRIM8: Early infantile developmental and epileptic encephalopathy (ORPHA:1934, very rare)
- TRIO: intellectual developmental disorder, autosomal dominant 44, with microcephaly (OMIM:617061, 1/14)
- TRIP11: Odontochondrodysplasia (ORPHA:166272, occasional); achondrogenesis type IA (OMIM:200600, 1/1)
- TRIP12: Clark-Baraitser syndrome (OMIM:617752, 1/16)
- TRPM3: neurodevelopmental disorder with hypotonia, dysmorphic facies, and skeletal anomalies, with or without seizures (OMIM:620224, 1/7)
- TRPV4: metatropic dysplasia (OMIM:156530, 1/2); spondylometaphyseal dysplasia, Kozlowski type (OMIM:184252, 2/6); Metatropic dysplasia (ORPHA:2635, very frequent)
- TRPV6: hyperparathyroidism, transient neonatal (OMIM:618188, 1/6)
- TRRAP: developmental delay with or without dysmorphic facies and autism (OMIM:618454)
- TSHB: Isolated thyroid-stimulating hormone deficiency (ORPHA:90674, frequent); isolated thyroid-stimulating hormone deficiency (OMIM:275100, 2/3)
- TSR2: Diamond-Blackfan anemia (ORPHA:124, very rare)
- TTC8: Bardet-Biedl syndrome (ORPHA:110, occasional)
- TUBA1A: Fetal akinesia deformation sequence (ORPHA:994, frequent)
- TUBB: skin creases, congenital symmetric circumferential, 1 (OMIM:156610, 2/3)
- TWIST1: Saethre-Chotzen syndrome (ORPHA:794, frequent)
- TWIST2: Ablepharon macrostomia syndrome (ORPHA:920, occasional); focal facial dermal dysplasia type III (OMIM:227260, 18/21)
- UBE2A: intellectual developmental disorder, X-linked, syndromic, Nascimento type (OMIM:300860, 3/8); X-linked intellectual disability, Nascimento type (ORPHA:163956, frequent)
- UBE3B: oculocerebrofacial syndrome, Kaufman type (OMIM:244450, 4/4)
- UBE4B: 1p36 deletion syndrome (ORPHA:1606, frequent)
- UGP2 (UDP-glucose pyrophosphorylase 2): developmental and epileptic encephalopathy, 83 (OMIM:618744, 6/16)
- UHRF1: ICF syndrome (ORPHA:2268, frequent)
- UNC13A: intellectual developmental disorder with seizures and dysmorphic facies (OMIM:621457, 1/1)
- UQCC2: mitochondrial complex III deficiency nuclear type 7 (OMIM:615824, 1/1)
- USB1: poikiloderma with neutropenia (OMIM:604173, 1/3)
- USP9X: intellectual developmental disorder, X-linked 99, syndromic, female-restricted (OMIM:300968); X-linked female restricted facial dysmorphism-short stature-choanal atresia-intellectual disability (ORPHA:480880, occasional)
- VANGL2: Isolated exencephaly (ORPHA:563612, occasional)
- VARS1: neurodevelopmental disorder with microcephaly, seizures, and cortical atrophy (OMIM:617802, 1/2)
- VPS35L: 3C syndrome (ORPHA:7, frequent)
- WAC: Facial dysmorphism-developmental delay-behavioral abnormalities syndrome due to WAC point mutation (ORPHA:466950, occasional); Facial dysmorphism-developmental delay-behavioral abnormalities syndrome due to 10p11.21p12.31 microdeletion (ORPHA:284169, occasional); DeSanto-Shinawi syndrome due to WAC point mutation (OMIM:616708)
- WASHC5: 3C syndrome (ORPHA:7, frequent); Ritscher-Schinzel syndrome 1 (OMIM:220210)
- WBP4: NEURODEVELOPMENTAL DISORDER WITH HYPOTONIA, FEEDING DIFFICULTIES, FACIAL DYSMORPHISM, AND BRAIN ABNORMALITIES (OMIM:620852, 4/7)
- WDPCP (WD repeat containing planar cell polarity effector): Bardet-Biedl syndrome (ORPHA:110, occasional)
- WDR11: Normosmic congenital hypogonadotropic hypogonadism (ORPHA:432, occasional)
- WDR26: Intellectual disability-seizures-abnormal gait-facial dysmorphism syndrome (ORPHA:513456, frequent); Skraban-Deardorff syndrome (OMIM:617616, 5/15)
- WDR35: cranioectodermal dysplasia 2 (OMIM:613610); Short rib-polydactyly syndrome, Verma-Naumoff type (ORPHA:93271, frequent)
- WDR4: microcephaly, growth deficiency, seizures, and brain malformations (OMIM:618346, 2/2)
- WNT5A: autosomal dominant Robinow syndrome 1 (OMIM:180700, 3/6); Autosomal dominant Robinow syndrome (ORPHA:3107, frequent)
- XYLT1: Desbuquois dysplasia 2 (OMIM:615777, 1/7); Desbuquois syndrome (ORPHA:1425, very frequent)
- YARS1: neurologic, endocrine, and pancreatic disease, multisystem, infantile-onset 2 (OMIM:619418, 1/2)
- ZBTB18: Distal deletion 1q syndrome (ORPHA:36367, very frequent); intellectual developmental disorder, autosomal dominant 22 (OMIM:612337)
- ZBTB24: immunodeficiency-centromeric instability-facial anomalies syndrome 2 (OMIM:614069); ICF syndrome (ORPHA:2268, frequent)
- ZFX: intellectual developmental disorder, X-linked, syndromic 37 (OMIM:301118, 4/18)
- ZIC2 (Zic family zinc finger 2): holoprosencephaly 5 (OMIM:609637, 11/31)
- ZMPSTE24: restrictive dermopathy 1 (OMIM:275210, 1/1)
- ZNF292: intellectual developmental disorder, autosomal dominant 64 (OMIM:619188, 1/15)
- ZNF469: Brittle cornea syndrome (ORPHA:90354, occasional)
- ZRSR2: orofaciodigital syndrome 21 (OMIM:301132, 4/6)
- ZSWIM6: neurodevelopmental disorder with movement abnormalities, abnormal gait, and autistic features (OMIM:617865)

Genes in whose patients this phenotype was looked for and not seen (3):
- COG8 (component of oligomeric golgi complex 8): COG8-congenital disorder of glycosylation (OMIM:611182, 0/1)
- SEL1L (SEL1L adaptor subunit of SYVN1 ubiquitin ligase): progressive ataxia absent speech neurodevelopmental disorder with poor growth and dysmorphic facies (OMIM:621067, 0/3)
- ZBTB20 (zinc finger and BTB domain containing 20): Primrose syndrome (OMIM:259050, 0/6)

Identifier: HP:0005280
Synonyms: Depressed bridge of nose; Depressed nasal root; Flat bridge of nose; Flat nasal bridge; Flat nasal root; Flat, nasal bridge
Parent terms: is a Abnormal nasal bridge morphology
